Set: increased vertical activity
Species: Mus musculus (genes given as human orthologs)
Database: Harmonizome dataset MPO Gene-Phenotype Associations
Description: greater than average time spent jumping or rearing (Mammalian Phenotype Ontology, MP_0002574)
Link: http://www.informatics.jax.org/searches/Phat.cgi?id=MP:0002574
Set type: phenotype
Association: gene-phenotype associations from phenotyping studies of knockout mice
Measurement: association by various assays depending on phenotype

Genes (44):
ABCA2 ADCYAP1 ASPNAT CCDC7 CDH23 CERS6 CHAT CHRNA4 CLOCK DDC DRD3 ESR1 FEZ1 FMR1 GRIA1 GRIA4 HCRT HRH2 HTR2A HTT IMPA1 LIMK1 LPAR5 LRRTM1 MECP2
MIR128-2 MYO6 NTSR1 OPRM1 PNPLA6 PRPSAP2 PSAP RAD23B RAI1 RGS4 SHANK3 SLC18A3 SLC6A3 SPTBN4 SRR STON2 TMOD2 TOM1L2 ZDHHC17
